selenocysteine incorporation
Danio rerio, Gene Ontology annotations

The incorporation of selenocysteine into a peptide; uses a special tRNA that recognizes the UGA codon as selenocysteine, rather than as a termination codon. Selenocysteine is synthesized from serine before its incorporation; it is not a posttranslational modification of peptidyl-cysteine.

Identifier: GO:0001514
Parent terms: is a translational readthrough
Aspect: biological process
Evidence codes: IBA biological aspect of ancestor; IEA electronic annotation; ISS sequence or structural similarity

Genes annotated directly (4):
- sepsecs (Sep (O-phosphoserine) tRNA:Sec (selenocysteine) tRNA synthase): involved in, ISS; IBA; IEA
- slc75a1 (solute carrier family 75 member 1): involved in, IEA
- eefsec (eukaryotic elongation factor, selenocysteine-tRNA specific): involved in, IEA
- secisbp2l (SECIS binding protein 2-like): involved in, IEA
